Organism: Homo sapiens
Source: Enrichr library BioPlex 2017
Set type: proteins that physically interact with the named protein or belong to its complex
Resource: http://bioplex.hms.harvard.edu/

Genes (10):
- BCL7C (BAF chromatin remodeling complex subunit BCL7C)
- DPF3 (double PHD fingers 3)
- SMARCD1 (SWI/SNF related BAF chromatin remodeling complex subunit D1)
- SMARCC2 (SWI/SNF related BAF chromatin remodeling complex subunit C2)
- SS18 (SS18 subunit of BAF chromatin remodeling complex)
- ZNF23 (zinc finger protein 23)
- BCL7A (BAF chromatin remodeling complex subunit BCL7A)
- SMARCE1 (SWI/SNF related BAF chromatin remodeling complex subunit E1)
- NUP50 (nucleoporin 50)
- LHX4 (LIM homeobox 4)

Set: ARID2
